# negative regulation of cell cycle G1/S phase transition

Organism: Homo sapiens
Source: Harmonizome dataset GO Biological Process Annotations 2025
Set type: biological process
Association: gene-biological process associations from curated gene annotations
Measurement: association by literature curation

Any process that stops, prevents or reduces the frequency, rate or extent of cell cycle G1/S phase transition. (Gene Ontology, GO_1902807)

Genes (37):
- ACVR1 (activin A receptor type 1)
- APBB1 (amyloid beta precursor protein binding family B member 1)
- BRD7 (bromodomain containing 7)
- CCL2 (C-C motif chemokine ligand 2)
- CDC73 (cell division cycle 73)
- CDK2AP2 (cyclin dependent kinase 2 associated protein 2)
- CDPF1 (cysteine rich DPF motif domain containing 1)
- CFH (complement factor H)
- CRLF3 (cytokine receptor like factor 3)
- DACT1 (dishevelled binding antagonist of beta catenin 1)
- DCUN1D3 (defective in cullin neddylation 1 domain containing 3)
- DLG1 (discs large MAGUK scaffold protein 1)
- E2F7 (E2F transcription factor 7)
- FAM107A (family with sequence similarity 107 member A)
- GFI1B (growth factor independent 1B transcriptional repressor)
- GPNMB (glycoprotein nmb)
- GPR15LG (G protein-coupled receptor 15 ligand)
- INHBA (inhibin subunit beta A)
- JADE1 (jade family PHD finger 1)
- KANK2 (KN motif and ankyrin repeat domains 2)
- KLF4 (KLF transcription factor 4)
- MYO16 (myosin XVI)
- PRKD2 (protein kinase D2)
- PRMT2 (protein arginine methyltransferase 2)
- PROC (protein C, inactivator of coagulation factors Va and VIIIa)
- PTEN (phosphatase and tensin homolog)
- RB1 (RB transcriptional corepressor 1)
- RBL1 (RB transcriptional corepressor like 1)
- RBL2 (RB transcriptional corepressor like 2)
- SLFN11 (schlafen family member 11)
- SOX2 (SRY-box transcription factor 2)
- SUSD2 (sushi domain containing 2)
- TFDP3 (transcription factor Dp family member 3)
- TMSB4X (thymosin beta 4 X-linked)
- WEE1 (WEE1 G2 checkpoint kinase)
- ZC3H12D (zinc finger CCCH-type containing 12D)
- ZNF655 (zinc finger protein 655)

Link: http://amigo.geneontology.org/amigo/term/GO:1902807
